cret
Homo sapiens, Harmonizome dataset GeneRIF Biological Term Annotations

Set type: biological term
Association: gene-biological term associations from literature-supported statements describing functions of genes
Measurement: association by literature curation

Genes (8):
GDNF, KLRG1, NF1, NRTN, PHOX2A, PHOX2B, RET, VHL
